Organism: Homo sapiens
Source: MSigDB 2026.2.Hs, GO biological process

Members (35):
MAU2, MACROH2A1, HDAC8, STAG2, PDS5B, STAG1, TRIR, CDK11B, TNKS, SGO2, NAA10, PDS5A, ESCO2, BUB1, NIPBL, ATRX, CDCA5, POGZ, SLF1, ESPL1, SGO1, NSMCE2, CHTF8, SMC5, SLF2,
NAA50, RAD21, ESCO1, DSCC1, BOD1, PTTG1, SMC3, HASPIN, RB1, SMC1A

Gene set: GOBP_MITOTIC_SISTER_CHROMATID_COHESION
mitotic sister chromatid cohesion
Exact source: GO:0007064
